orofaciodigital syndrome XIV
Homo sapiens, Alliance of Genome Resources disease annotations

An orofaciodigital syndrome that is characterized by severe microcephaly, trigonocephaly, severe intellectual disability and micropenis, in addition to oral, facial and digital malformations (gingival frenulae, lingual hamartomas, cleft/lobulated tongue, cleft palate, telecanthus, up-slanting palpebral fissures, microretrognathia, postaxial polydactyly of hands and duplication of hallux) that has material basis in homozygous or compound heterozygous mutation in the C2CD3 gene on chromosome 11q13.

Identifier: DOID:0060958
Synonyms: C2CD3-RELATED CONDITION; C2CD3-RELATED DISORDERS; OFD14; orofaciodigital syndrome 14; OROFACIODIGITAL SYNDROME TYPE 14
Parent terms: is a autosomal recessive disease; is a orofaciodigital syndrome
Evidence codes: IAGP association of genotype and phenotype

Associated genes (1):
- C2CD3 (C2 domain containing 3 centriole elongation regulator): implicated, IAGP
